Organism: Homo sapiens
Source: DSigDB
Evidence: PubChem bioassay activity

Targets (8):
- ATAD5 (ATPase family AAA domain containing 5): Potency 6.2841 uM; Potency 7.0509 uM; Potency 17.7111 uM; Potency 25.0176 uM
- CYP1A2 (cytochrome P450 family 1 subfamily A member 2)
- GNAI1 (G protein subunit alpha i1)
- MAPK1 (mitogen-activated protein kinase 1): Potency 0.0398 uM; Potency 0.1 uM; Potency 0.1995 uM; Potency 0.2512 uM
- NFKB1 (nuclear factor kappa B subunit 1): Potency 15.8489 uM
- RGS12 (regulator of G protein signaling 12)
- STK33 (serine/threonine kinase 33)
- TDP1 (tyrosyl-DNA phosphodiesterase 1): Potency 12.5893 uM; Potency 14.9631 uM; Potency 16.3601 uM; Potency 17.7828 uM

Compound: Tyrphostin AG 1478
